Gene list: Rev 5901 CTD 00002161
Species: Homo sapiens
Database: Enrichr library DSigDB
Set type: genes related to a drug: targets, kinase assay hits, perturbation signatures and literature links
Resource: http://tanlab.ucdenver.edu/DSigDB/DSigDBv1.0/

Genes (11):
- ALOX5 (arachidonate 5-lipoxygenase)
- CYSLTR1 (cysteinyl leukotriene receptor 1)
- HPGD (15-hydroxyprostaglandin dehydrogenase)
- IDH1 (isocitrate dehydrogenase (NADP(+)) 1)
- IL1B (interleukin 1 beta)
- INS (insulin)
- KCNK3 (potassium two pore domain channel subfamily K member 3)
- KCNK9 (potassium two pore domain channel subfamily K member 9)
- KCNQ1 (potassium voltage-gated channel subfamily Q member 1)
- PTGS2 (prostaglandin-endoperoxide synthase 2)
- RECQL (RecQ like helicase)
